Organism: Homo sapiens
Source: Harmonizome dataset Sanger Dependency Map Cancer Cell Line Proteomics
Set type: cell line
Association: gene-cell line associations by differential expression of genes across cell lines
Measurement: protein expression by mass spectrometry

Higher abundance (98):
ADAM9, AGPS, ALG5, ATP1B1, ATXN7L3B, AVIL, CCSER2, CDCA7L, CDNF, CEBPB, CHD8, CMTR1, COX11, CST6, CTNNA2, CYBA, ECH1, EDN3, EPB41L3, EPHB2, ERGIC2, ERGIC3, FAR1, FREM3, FUT8,
GALNT3, GALNT7, GBP1, GCNT3, GCSH, GLA, GPRC5A, GRSF1, HAUS8, HBS1L, HLA-C, HM13, HMOX2, HSD17B4, INA, INF2, ITGA2, ITPR3, LCN2, LDLR, LENG1, LIG1, LOC105377329, MGST1, MIMS1,
MOGS, MRPL35, MRPL40, MRPL57, MRPS35, MT-ATP6, MYH14, OGDH, OR8B8, PACS1, PDHX, PFKL, PODXL, POP4, PSAT1, PTGS2, PTPRJ, PWWP2A, RAB1A, RAB1B, RAB6A, RALB, RIPK1, RPN2, RTN3,
SARS2, SEC11A, SHKBP1, SLC2A1, SLC75A1, SPCS2, SPCS3, SUN5, TIMM50, TM7SF3, TMCO1, TMED10, TOMM7, TRBV7-6, TRRAP, TSR1, UACA, UQCC1, UQCC2, VAPA, WNT9A, YARS2, YRDC

Lower abundance (100):
ADK, ADSL, AIMP2, AKR1A1, ANXA7, APEX1, API5, ARF5, ARHGAP18, ARHGEF1, ASPSCR1, ATF7IP, AVL9, BRD2, BRD4, CCDC71, CCDC9, CDC23, CDCA2, CDK1, CDK9, CNOT1, DAGLB, DDX42, DDX46,
DDX6, DNAJC17, DNM1P26, DSE, DTD1, DYNLT1, EDC3, EDF1, EEF1E1, EIF2B4, EIF3A, EIF3E, EIF4E2, ENOPH1, ENTPD8, EXOC4, FARSB, FLJ31662, GEMIN8, GIGYF2, GLCE, GNL1, HDAC7, IGBP1, KLF16,
KPNA1, LOC100653005, LOC101927523, LUC7L3, MCMBP, MEAF6, METTL3, NAA50, NANS, NSFL1C, NUDCD3, OGT, PDCD6, PDS5A, PITHD1, POLR2B, PPP1R8, PPP2R5D, PPP6R3, PRPF38B, PSMD5, PUF60, RBM39, RNF20, RNF40,
RPE, RPL10, RPL12, RRM2, SARNP, SBF1, SEC24C, SETD7, SKIC3, SNRNP70, SPIN1, SRI, SRP68, SRPK2, SRSF3, TCERG1, TIAL1, TSG101, TSLIG3B, UBAP2L, UBE4A, VPS37C, VPS4B, ZC3H6, ZNF207

Set: SU8686
cell line derived from Pancreatic Carcinoma Metastasis (Cell Model Passports, SIDM01188)
Link: https://cellmodelpassports.sanger.ac.uk/passports/SIDM01188
